Primary gonadal insufficiency
Homo sapiens, DisGeNET, all sources

UMLS: C1859014
Class: Finding

Score 0.1 to 0.3 (21):
- NR0B1 (nuclear receptor subfamily 0 group B member 1)
- CYB5A (cytochrome b5 type A)
- CYP17A1 (cytochrome P450 family 17 subfamily A member 1)
- EIF2B1 (eukaryotic translation initiation factor 2B subunit alpha)
- NR5A1 (nuclear receptor subfamily 5 group A member 1)
- GATA4 (GATA binding protein 4)
- MAP3K1 (mitogen-activated protein kinase kinase kinase 1)
- SOX9 (SRY-box transcription factor 9)
- SRY (sex determining region Y)
- VAMP7 (vesicle associated membrane protein 7)
- WFS1 (wolframin ER transmembrane glycoprotein)
- WT1 (WT1 transcription factor)
- XRCC4 (X-ray repair cross complementing 4)
- EIF2B4 (eukaryotic translation initiation factor 2B subunit delta)
- EIF2B3 (eukaryotic translation initiation factor 2B subunit gamma)
- EIF2B2 (eukaryotic translation initiation factor 2B subunit beta)
- EIF2B5 (eukaryotic translation initiation factor 2B subunit epsilon)
- ZFPM2 (zinc finger protein, FOG family member 2)
- WWOX (WW domain containing oxidoreductase)
- DMRT3 (doublesex and mab-3 related transcription factor 3)
- NSMCE2 (NSE2 SUMO ligase component of SMC5/6 complex)
